Eczema
Homo sapiens, Enrichr library DisGeNET

Set type: genes associated with a disease
Resource: https://www.disgenet.org

Genes (453):
MARCHF3, ADAM10, ADAM17, ADM, ADSS2, AHR, AKR1C3, ALB, ALDH1A1, ANO3, ANOS1, ANP32B, ANXA6, APOC1, AQP3, ARHGEF5, ATN1, BCL11B, BCL2, BCL2A1, BCL3, BDNF, BLMH, CA2, CABIN1,
CAMP, CARD14, CASP1, CASP14, CASP8, CCL11, CCL13, CCL17, CCL18, CCL2, CCL20, CCL22, CCL23, CCL24, CCL26, CCL27, CCL3, CCL5, CCL7, CCL8, CCR10, CCR2, CCR3, CCR4, CCR6,
CD14, CD1A, CD1C, CD27, CD28, CD3G, CD40, CD48, CD68, CD80, CDH1, CHRNA4, CKLF, CLDN1, CLDN23, CLDN4, CLDN7, CLDN8, CLEC10A, CLEC7A, CMA1, COL6A5, CRH, CRHR1, CRNN,
CSF2, CST6, CSTA, CTLA4, CTSB, CTSG, CTSV, CUX1, CX3CL1, CX3CR1, CXCL1, CXCL10, CXCL2, CXCL8, CXCL9, CXCR2, CXCR3, CXCR4, CYBA, CYBB, CYMD, CYP24A1, CYP27B1, CYP2R1, CYSLTR1,
DEFB1, DEFB103A, DEFB103B, DEFB4A, DEFB4B, DHCR7, DNAJC21, DNM1L, DOCK8, DPP4, DUSP1, EBI3, EDA, EDN1, EFHC1, EFHD2, EFL1, EGF, EGFR, ELOVL3, ELOVL6, EMCN, EMSY, ERVK-20, ERVK-6,
ERVW-1, ESRRB, F2RL1, FADS1, FADS2, FAP, FAR2, FCER1A, FCER1G, FCER2, FECH, FERMT1, FEV, FLAD1, FLG, FLG2, FLNB, FLT4, FN1, FOS, FOSB, FOXP3, GATA3, GSTK1, GSTM1,
GSTP1, GSTT1, GZMB, HAVCR1, HAVCR2, HCLS1, HDAC4, HLA-C, HLA-DOA, HLA-DQB1, HLA-DRB1, HMGB1, HNMT, HPGD, HPGDS, HRH4, HRNR, HSPA4, HSPB3, ICAM1, ICOS, IDO1, IFITM2, IFNA1, IFNA13,
IFNG, IFNGR1, IFNL1, IGHE, IL10, IL10RB, IL12A, IL12B, IL12RB1, IL12RB2, IL13, IL13RA1, IL13RA2, IL15, IL16, IL17A, IL17B, IL17C, IL17D, IL18, IL18R1, IL19, IL1A, IL1B, IL1RN,
IL2, IL20, IL21, IL21R, IL22, IL23A, IL25, IL27, IL2RA, IL2RB, IL31, IL31RA, IL32, IL33, IL33R, IL37, IL4, IL4R, IL5, IL6, IL6R, IL7, IL7R, IL9, IL9R,
IQGAP1, IRF2, ISG20, ITK, IVL, JAK1, JCHAIN, JUN, JUNB, JUND, KANSL1, KHSRP, KIDINS220, KLK1, KLK5, KLK7, KRT1, KRT16, KRT20, KRT9, KYNU, LBR, LCE3B, LCE3C, LELP1,
LIG4, LINC01193, LINC02210-CRHR1, LOC102723971, LORICRIN, LRRC32, LTA, MAOB, MARCO, MAS1, MBL2, MBP, MBTPS2, MCC, MCUB, MGLL, MIF, MIR143, MIR146A, MIR155, MIR203A, MIR483, MRC1, MS4A1, MS4A2,
MSN, MTHFR, MUC15, MUSK, MYDGF, NAT9, NCF1, NCF2, NELFE, NELL2, NFKB1, NGF, NGFR, NHERF1, NLRP1, NLRP3, NOD2, NOTCH1, NOTCH2, NPL, NPSR1, NR0B1, NR0B2, NR1I2, NR3C1,
NRP1, NSMCE3, NSUN2, NTF4, NTRK1, NTS, NTSR1, NXF1, OAS2, OPRM1, ORAI1, ORM1, OSM, OVOL1, OXT, PAH, PCCA, PCCB, PCDH1, PDE3B, PDE7A, PDLIM7, PDZK1, PDZK1IP1, PGM3,
PHF11, PLA2G4D, PLCB3, PPARA, PPARG, PRKRA, PSAP, PSEN2, PSIP1, PTGDR, PTGDR2, PTGDS, PTGS2, PTPN22, PTPN6, PTPRC, RAB31, RAD50, RAPSN, RASA1, RBPJ, RGCC, RIMS2, RNASE3, RNASE7,
ROS1, S100A11, S100A2, S100A7, S100A8, S100A9, SARDH, SATB1, SBDS, SDF4, SEC14L2, SELE, SELENOS, SELP, SELPLG, SEMA4A, SERPINA13P, SERPINB3, SERPINB4, SETBP1, SIGLEC7, SIRT1, SIRT1-AS, SLC30A2, SLC3A2,
SLC52A1, SLC6A15, SLCO6A1, SLURP1, SMARCA2, SOCS1, SOCS3, SOCS5, SOX9, SP1, SPINK5, SPINK6, SPRR1A, SPRR2B, SPRR3, SRD5A3, SRP54, ST2, STAT1, STAT3, STAT4, STAT5A, STAT5B, STAT6, STS,
SUOX, TAC1, TACR1, TAP1, TAP2, TBC1D4, TBCA, TBX21, TBXA2R, TFIP11, TGFB1, TGFBR1, TGM1, TGM3, TGM5, TIMD4, TIMELESS, TLR2, TLR4, TLR5, TLR6, TLR9, TMEM232, TMEM79, TMTC2,
TNC, TNF, TNFRSF1B, TNFSF13, TNFSF14, TNFSF8, TNIP1, TP63, TPI1, TRBV20OR9-2, TREM1, TRL-TAG1-1, TRPM1, TSLP, UBASH3A, UBASH3B, UBD, UGT1A9, USO1, VCAM1, VDR, VEGFA, VIP, VIPR2, VNN3P,
WAS, WIPF1, ZAP70
